Organism: Homo sapiens
Source: miEAA, miRTarBase mature

microRNAs (18):
- hsa-miR-1255a
- hsa-miR-1255b-5p
- hsa-miR-128-3p
- hsa-miR-1287-5p
- hsa-miR-202-5p
- hsa-miR-3124-3p
- hsa-miR-3161
- hsa-miR-337-3p
- hsa-miR-3685
- hsa-miR-384
- hsa-miR-4487
- hsa-miR-450b-5p
- hsa-miR-518a-5p
- hsa-miR-527
- hsa-miR-548aw
- hsa-miR-599
- hsa-miR-6744-5p
- hsa-miR-6837-3p

microRNA set: GAS7
